Nasalis larvatus: curated Gene Ontology annotations
Source: UniProt-GOA
Evidence codes: ISS sequence or structural similarity

external side of plasma membrane (cellular component, GO:0009897)
- CCR5 (C-C chemokine receptor type 5): located in, ISS

mitochondrial inner membrane (cellular component, GO:0005743)
- MT-ND4L (NADH-ubiquinone oxidoreductase chain 4L): located in, ISS

plasma membrane (cellular component, GO:0005886)
- CCR5: located in, ISS

respiratory chain complex I (cellular component, GO:0045271)
- MT-ND4L: part of, ISS

positive regulation of phagocytosis (biological process, GO:0050766)
- APOA2 (Apolipoprotein A-II): involved in, ISS

protein stabilization (biological process, GO:0050821)
- APOA2: involved in, ISS

C-C chemokine receptor activity (molecular function, GO:0016493)
- CCR5: enables, ISS

NADH dehydrogenase (ubiquinone) activity (molecular function, GO:0008137)
- MT-ND4L: enables, ISS
